anatomical structure morphogenesis
Rattus norvegicus, Gene Ontology annotations

The process in which anatomical structures are generated and organized. Morphogenesis pertains to the creation of form.

Identifier: GO:0009653
Synonyms: anatomical structure organization; morphogenesis
Parent terms: is a developmental process; part of anatomical structure development
Child terms with annotated genes: cell morphogenesis (802); morphogenesis of a branching structure (216); lymphangiogenesis (15); lens morphogenesis in camera-type eye (28); cardiogenic plate morphogenesis (1); membranous septum morphogenesis (10); outflow tract morphogenesis (84); endocardium morphogenesis (6); heart valve morphogenesis (59); cardiac chamber morphogenesis (153); establishment of tissue polarity (28); foregut morphogenesis (12); hindgut morphogenesis (9); post-embryonic animal morphogenesis (11); animal organ morphogenesis (1098); body morphogenesis (58); central nervous system morphogenesis (4); hindbrain morphogenesis (64); cerebellum morphogenesis (60); rhombomere morphogenesis (3); cranial nerve morphogenesis (33); cerebellar granular layer morphogenesis (15); cerebellar molecular layer morphogenesis (2); cerebellar Purkinje cell layer morphogenesis (25); cerebellar cortex morphogenesis (50); hair follicle morphogenesis (39); appendage morphogenesis (183); tube morphogenesis (714); ascending aorta morphogenesis (4); foramen ovale closure (2); limb joint morphogenesis (8); lymph vessel morphogenesis (18); umbilical cord morphogenesis (2); post-anal tail morphogenesis (26); anatomical structure arrangement (21); establishment of anatomical structure orientation (3); embryonic morphogenesis (665); anatomical structure formation involved in morphogenesis (981); tissue morphogenesis (680); diencephalon morphogenesis (6); forebrain morphogenesis (18); adenohypophysis morphogenesis (1); cell projection morphogenesis (555); anatomical structure regression (20); retina morphogenesis in camera-type eye (87); head morphogenesis (47); face morphogenesis (40); cardiac septum morphogenesis (89); lung lobe morphogenesis (8); developmental growth involved in morphogenesis (163); apoptotic process involved in morphogenesis (18); nipple morphogenesis (2); prostate gland stromal morphogenesis (4); iris morphogenesis (7); ciliary body morphogenesis (5); fungiform papilla morphogenesis (6); retina vasculature morphogenesis in camera-type eye (11); cerebellum vasculature morphogenesis (1); trabecula morphogenesis (50); renal system vasculature morphogenesis (7)
Aspect: biological process
Further genes annotated only to more specific terms: 2299
Evidence codes: IBA biological aspect of ancestor; IEA electronic annotation; ISO sequence orthology; ISS sequence or structural similarity

Genes annotated directly (6):
- Hoxa1 (homeobox A1): acts upstream of or within, ISO | involved in, ISO
- Dchs1 (dachsous cadherin-related 1): involved in, IEA; ISO
- Lhx1 (LIM homeobox 1): acts upstream of or within, ISO | involved in, ISS; IEA
- Pitx2 (paired-like homeodomain 2): acts upstream of or within, ISO | involved in, IBA
- Foxa2 (forkhead box A2): acts upstream of or within, ISO | involved in, IBA
- Scml2 (Scm polycomb group protein like 2): involved in, ISO

Genes annotated directly: involved in, IBA (24):
- Ankrd11 (ankyrin repeat domain 11)
- Armc5 (armadillo repeat containing 5)
- Atoh8 (atonal bHLH transcription factor 8)
- Foxa1 (forkhead box A1)
- Foxa3 (forkhead box A3)
- Foxb2 (forkhead box B2)
- Foxc2 (forkhead box C2)
- Foxd2 (forkhead box D2)
- Foxd3 (forkhead box D3)
- Foxe3 (forkhead box E3)
- Foxi1 (forkhead box I1)
- Foxi2 (forkhead box I2)
- Foxi3 (forkhead box I3)
- Foxq1 (forkhead box Q1)
- Pitx1 (paired-like homeodomain 1)
- Pitx3 (paired-like homeodomain 3)
- Smad1 (SMAD family member 1)
- Smad2 (SMAD family member 2)
- Smad3 (SMAD family member 3)
- Smad4 (SMAD family member 4)
- Smad5 (SMAD family member 5)
- Smad6 (SMAD family member 6)
- Smad7 (SMAD family member 7)
- Smad9 (SMAD family member 9)

Genes annotated directly: involved in, IEA (41):
Ventx Garin5b Ilk Dvl3 Vax1 Dvl1 Sema3c Hoxb3 Noto Garin2 Emx2 Garin5a Lrrk2 Klhl12 Tbx1 Dvl2 Sema4c Sema4g Cdc42 Tbx6 Tbx10 Garin1b Vax2 Ptprj Col18a1
Garin1a Garin3 Fat1 Csf1r Pax6 Fscn2 Col6a1 Fgf3 Sema4d Garin4 Plxna2 Bsg Emx1 Rab23 Lhx5 Obox2l2

Genes annotated directly: acts upstream of or within, ISO (10):
Hoxa13, Hoxc13, Onecut2, Onecut1, Pdgfra, Elf3, Gsc, Tbxt, Htt, Hoxb1
